GO term: wide pore channel activity
Species: Homo sapiens
Database: Gene Ontology annotations
Description: Enables the energy-independent facilitated diffusion of propanediol through a large pore, un-gated channel. Examples include gap junctions, which transport substances from one cell to another; and porins which transport substances in and out of bacteria, mitochondria and chloroplasts.
Identifier: GO:0022829
Synonyms: non-gated, wide pore channel activity
Parent terms: is a channel activity
Child terms with annotated genes: gap junction channel activity (24); porin activity (1); gap junction hemi-channel activity (4)
Aspect: molecular function
Evidence codes: IBA biological aspect of ancestor; IDA direct assay; IEA electronic annotation

Genes annotated directly (17):
- C5 (complement C5): contributes to, IDA (part of complement activation; occurs in plasma membrane) PMID:30552328; IDA (part of killing of cells of another organism; occurs in other organism cell membrane) PMID:30552328
- C6 (complement C6): contributes to, IDA (part of complement activation; occurs in plasma membrane) PMID:30552328; IDA (part of killing of cells of another organism; occurs in other organism cell membrane) PMID:30552328
- C7 (complement C7): contributes to, IDA (part of complement activation; occurs in plasma membrane) PMID:30552328; IDA (part of killing of cells of another organism; occurs in other organism cell membrane) PMID:30552328
- C8A (complement C8 alpha chain): contributes to, IDA (part of complement activation; occurs in plasma membrane) PMID:30552328; IDA (part of killing of cells of another organism; occurs in other organism cell membrane) PMID:30552328
- C8B (complement C8 beta chain): contributes to, IDA (part of complement activation; occurs in plasma membrane) PMID:30552328; IDA (part of killing of cells of another organism; occurs in other organism cell membrane) PMID:30552328
- C8G (complement C8 gamma chain): contributes to, IDA (part of complement activation; occurs in plasma membrane) PMID:30552328; IDA (part of killing of cells of another organism; occurs in other organism cell membrane) PMID:30552328
- C9 (complement C9): contributes to, IDA (part of complement activation; occurs in plasma membrane) PMID:30552328; IDA (part of killing of cells of another organism; occurs in other organism cell membrane) PMID:30552328
- GSDMA (gasdermin A): enables, IDA PMID:35110732; IDA PMID:35545676
- GSDMB (gasdermin B): enables, IDA PMID:32299851; IDA (part of cytotoxic T cell pyroptotic cell death; occurs in plasma membrane) PMID:32299851; IDA PMID:34022140; IDA PMID:36599845; 3 more
- GSDMC (gasdermin C): enables, IDA (part of pyroptotic inflammatory response) PMID:32929201; IDA (part of pyroptotic inflammatory response) PMID:34012073
- GSDMD (gasdermin D): enables, IDA (part of pyroptotic inflammatory response; occurs in membrane) PMID:32109412; IDA (part of pyroptotic inflammatory response; occurs in plasma membrane) PMID:32109412; IDA (part of pyroptotic cell death; occurs in plasma membrane) PMID:32109412; IDA PMID:32820063; 7 more
- GSDME (gasdermin E): enables, IDA (part of pyroptotic inflammatory response; occurs in membrane) PMID:28459430; IDA PMID:32188940; IDA PMID:33852854; IDA PMID:35594856; 2 more
- MPEG1 (macrophage expressed 1): enables, IDA PMID:31537793
- PANX1 (pannexin 1): enables, IBA
- PANX2 (pannexin 2): enables, IBA
- PANX3 (pannexin 3): enables, IBA
- PRF1 (perforin 1): enables, IDA (has input GZMB; part of protein transmembrane transport; part of protein import; occurs in plasma membrane) PMID:20038786; IDA PMID:20889983; IDA PMID:24558045; IBA; 1 more

Further genes annotated to more specific terms (22):
- BAK1 (BCL2 antagonist/killer 1)
- GJA1 (gap junction protein alpha 1)
- GJA10 (gap junction protein alpha 10)
- GJA3 (gap junction protein alpha 3)
- GJA4 (gap junction protein alpha 4)
- GJA5 (gap junction protein alpha 5)
- GJA8 (gap junction protein alpha 8)
- GJA9 (gap junction protein alpha 9)
- GJB1 (gap junction protein beta 1)
- GJB2 (gap junction protein beta 2)
- GJB3 (gap junction protein beta 3)
- GJB4 (gap junction protein beta 4)
- GJB5 (gap junction protein beta 5)
- GJB6 (gap junction protein beta 6)
- GJB7 (gap junction protein beta 7)
- GJC1 (gap junction protein gamma 1)
- GJC2 (gap junction protein gamma 2)
- GJC3 (gap junction protein gamma 3)
- GJD2 (gap junction protein delta 2)
- GJD3 (gap junction protein delta 3)
- GJD4 (gap junction protein delta 4)
- GJE1 (gap junction protein epsilon 1)
